# oxoglutarate dehydrogenase (succinyl-transferring) activity

Organism: Arabidopsis thaliana
Source: Gene Ontology annotations
Aspect: molecular function
Evidence codes: IBA biological aspect of ancestor; IEA electronic annotation

Catalysis of the reaction: N(6)-[(R)-lipoyl]-L-lysyl-[dihydrolipoyllysine-residue succinyltransferase] + 2-oxoglutarate + H+ = N(6)-[(R)-S(8)-succinyldihydrolipoyl]-L-lysyl-[dihydrolipoyllysine-residue succinyltransferase] + CO2.

Genes annotated directly (2):
- AT5G65750 (2-oxoglutarate dehydrogenase, E1 component): enables, IEA; IBA
- AT3G55410 (2-oxoglutarate dehydrogenase, E1 component): enables, IEA; IBA

Identifier: GO:0004591
Synonyms: oxoglutarate dehydrogenase (lipoamide) activity
Parent terms: is a oxidoreductase activity, acting on the aldehyde or oxo group of donors, disulfide as acceptor
